Adnp (activity-dependent neuroprotective protein)
Mus musculus, RegNetwork

Targets (3):
Tfcp2l1, Cbx5, Cacnb1
